Organism: Mus musculus
Source: MSigDB 2026.2.Mm, GO biological process

Members (65):
- H2-T3 (histocompatibility 2, T region locus 3)
- H2-M9 (histocompatibility 2, M region locus 9)
- H2-M10.1 (histocompatibility 2, M region locus 10.1)
- Tap1 (transporter 1, ATP-binding cassette, sub-family B (MDR/TAP))
- H2-M2 (histocompatibility 2, M region locus 2)
- Cd74 (CD74 antigen (invariant polypeptide of major histocompatibility complex, class II antigen-associated))
- Calr (calreticulin)
- Traf6 (TNF receptor-associated factor 6)
- Mpeg1 (macrophage expressed gene 1)
- H2-Oa (histocompatibility 2, O region alpha locus)
- Clec4a1 (C-type lectin domain family 4, member a1)
- H2-Q7 (histocompatibility 2, Q region locus 7)
- Pikfyve (phosphoinositide kinase, FYVE type zinc finger containing)
- H2-DMa (histocompatibility 2, class II, locus DMa)
- H2-T24 (histocompatibility 2, T region locus 24)
- Tapbp (TAP binding protein)
- H2-T23 (histocompatibility 2, T region locus 23)
- Erap1 (endoplasmic reticulum aminopeptidase 1)
- H2-M1 (histocompatibility 2, M region locus 1)
- Ctsl (cathepsin L)
- Fcgr3 (Fc receptor, IgG, low affinity III)
- Azgp1 (alpha-2-glycoprotein 1, zinc)
- H60b (histocompatibility 60b)
- Ctse (cathepsin E)
- B2m (beta-2 microglobulin)
- H2-DMb1 (histocompatibility 2, class II, locus Mb1)
- Clec4a2 (C-type lectin domain family 4, member a2)
- Marchf1 (membrane associated ring-CH-type finger 1)
- Ap3b1 (adaptor-related protein complex 3, beta 1 subunit)
- H2-Ab1 (histocompatibility 2, class II antigen A, beta 1)
- Marchf8 (membrane associated ring-CH-type finger 8)
- Slc11a1 (solute carrier family 11 (proton-coupled divalent metal ion transporters), member 1)
- Ide (insulin degrading enzyme)
- H2-K1 (histocompatibility 2, K1, K region)
- Tapbpl (TAP binding protein-like)
- Fcgr1 (Fc receptor, IgG, high affinity I)
- H2-Ea (histocompatibility 2, class II antigen E alpha)
- H2-DMb2 (histocompatibility 2, class II, locus Mb2)
- Hfe (homeostatic iron regulator)
- Unc93b1 (unc-93 homolog B1, TLR signaling regulator)
- Raet1d (retinoic acid early transcript delta)
- Tap2 (transporter 2, ATP-binding cassette, sub-family B (MDR/TAP))
- H2-Ob (histocompatibility 2, O region beta locus)
- Get3 (guided entry of tail-anchored proteins factor 3, ATPase)
- H2-M3 (histocompatibility 2, M region locus 3)
- Clec4a4 (C-type lectin domain family 4, member a4)
- H2-Q6 (histocompatibility 2, Q region locus 6)
- Trem2 (triggering receptor expressed on myeloid cells 2)
- Ctss (cathepsin S)
- Lgmn (legumain)
- H2-D1 (histocompatibility 2, D region locus 1)
- Pycard (PYD and CARD domain containing)
- H2-Q10 (histocompatibility 2, Q region locus 10)
- Clec4a3 (C-type lectin domain family 4, member a3)
- Ifi30 (interferon gamma inducible protein 30)
- H60c (histocompatibility 60c)
- Pdia3 (protein disulfide isomerase associated 3)
- H2-Aa (histocompatibility 2, class II antigen A, alpha)
- Bag6 (BCL2-associated athanogene 6)
- Mfsd6 (major facilitator superfamily domain containing 6)
- Fcer1g (Fc receptor, IgE, high affinity I, gamma polypeptide)
- H2-M11 (histocompatibility 2, M region locus 11)
- H2-Eb1 (histocompatibility 2, class II antigen E beta)
- Raet1e (retinoic acid early transcript 1E)
- Fcgr2b (Fc receptor, IgG, low affinity IIb)

Gene list: GOBP_ANTIGEN_PROCESSING_AND_PRESENTATION_OF_PEPTIDE_ANTIGEN
antigen processing and presentation of peptide antigen
Exact source: GO:0048002
